Cowpox virus CPXV030 protein (gene: CPXV030 CDS)
Homo sapiens, Enrichr library Virus-Host PPI P-HIPSTer 2020

Set type: human proteins that interact, or are predicted to interact, with a virus or viral protein
Resource: http://phipster.org/

Genes (13):
- APP (amyloid beta precursor protein)
- BAG3 (BAG cochaperone 3)
- GRB2 (growth factor receptor bound protein 2)
- SFN (stratifin)
- SRC (SRC proto-oncogene, non-receptor tyrosine kinase)
- STAT1 (signal transducer and activator of transcription 1)
- STAT3 (signal transducer and activator of transcription 3)
- YWHAB (tyrosine 3-monooxygenase/tryptophan 5-monooxygenase activation protein beta)
- YWHAE (tyrosine 3-monooxygenase/tryptophan 5-monooxygenase activation protein epsilon)
- YWHAG (tyrosine 3-monooxygenase/tryptophan 5-monooxygenase activation protein gamma)
- YWHAH (tyrosine 3-monooxygenase/tryptophan 5-monooxygenase activation protein eta)
- YWHAQ (tyrosine 3-monooxygenase/tryptophan 5-monooxygenase activation protein theta)
- YWHAZ (tyrosine 3-monooxygenase/tryptophan 5-monooxygenase activation protein zeta)
